Addison's disease
Xenopus tropicalis, Alliance of Genome Resources disease annotations

An adrenal cortical hypofunction that is characterized by insufficient steroid hormone production by the adrenal glands.

Identifier: DOID:13774
Synonyms: Addison disease; Addison disease, chronic adrenal insufficiency; Addisons disease; adrenal aplasia; adrenal hypoplasia; familial hypoadrenocorticism
Parent terms: is a adrenal cortical hypofunction; is a autoimmune disease; is a Adrenal Insufficiency
Evidence codes: IEA electronic annotation

Associated genes (4):
- ciita (class II, major histocompatibility complex, transactivator): implicated via orthology, IEA based on CIITA (Hsa)
- clec16a (C-type lectin domain family 16 member A): implicated via orthology, IEA based on CLEC16A (Hsa)
- mhc2-dab (major histocompatibility complex, class II, DA beta): implicated via orthology, IEA based on HLA-DQB1 (Hsa), HLA-DRB1 (Hsa)
- ptpn22 (protein tyrosine phosphatase non-receptor type 22): implicated via orthology, IEA based on PTPN22 (Hsa)
